Organism: Candida tropicalis MYA-3404
Source: Gene Ontology annotations
Aspect: molecular function
Evidence codes: IEA electronic annotation

Genes annotated directly (3):
- ARO9: enables, IEA
- CTRG_03020 (2-aminoadipate transaminase): enables, IEA
- ARO8: enables, IEA

GO term: L-2-aminoadipate:2-oxoglutarate transaminase activity
Catalysis of the reaction: L-2-aminoadipate + 2-oxoglutarate = 2-oxoadipate + L-glutamate.
Identifier: GO:0047536
Synonyms: 2-aminoadipate aminotransferase activity; 2-aminoadipate transaminase activity
Parent terms: is a transaminase activity
